# decreased alcohol consumption

Organism: Mus musculus (genes given as human orthologs)
Source: Harmonizome dataset MPO Gene-Phenotype Associations
Set type: phenotype
Association: gene-phenotype associations from phenotyping studies of knockout mice
Measurement: association by various assays depending on phenotype

less than normal consumption of alcohol (Mammalian Phenotype Ontology, MP_0003546)

Genes (12):
- GNAS (GNAS complex locus)
- CCL13 (C-C motif chemokine ligand 13)
- DRD2 (dopamine receptor D2)
- CCL3L3 (C-C motif chemokine ligand 3 like 3)
- GRIN1 (glutamate ionotropic receptor NMDA type subunit 1)
- GRIA3 (glutamate ionotropic receptor AMPA type subunit 3)
- ALDH2 (aldehyde dehydrogenase 2 family member)
- GRM5 (glutamate metabotropic receptor 5)
- CACNA1B (calcium voltage-gated channel subunit alpha1 B)
- DRD3 (dopamine receptor D3)
- CCR2 (C-C motif chemokine receptor 2)
- SLC18A2 (solute carrier family 18 member A2)

Link: http://www.informatics.jax.org/searches/Phat.cgi?id=MP:0003546
